Pou5f1 (POU domain, class 5, transcription factor 1) (part 5 of 9)
Mus musculus, UniBind robust binding sites

Method: ChIP-seq peaks with a well-placed motif match, within 1000 bases of a transcription start site; from most of the collection's experiments

Genes with a site, most supported first, continued:
Pkn3, LOC139307843, ENSMUSG00000086216, Stxbp1, Lrsam1, Rpl12, Rab14, Nek6, ENSMUSG00000098367, ENSMUSG00000099117, Gm13495, Baz2b, B3galt1, Dhrs9, Myo3b, Map3k20, ENSMUSG00000088302, Evx2, Hoxd8, Gm14425, Gm13649, Calcrl, P2rx3, Or5m8, Or8k3b,
ENSMUSG00000081762, Or4c120, Or4c15b, Spi1, ENSMUSG00000081248, Dgkz, Tspan18, ENSMUSG00000084906, Ldlrad3, Lmo2, Or4k37, Chac1, Rpap1, Mir7665, Ctdspl2, Mageb3, Dtwd1, Ciao1, Tmem127, Gm14023, Idh3b, ENSMUSG00000077004, Dnaaf9, Smox, 5330413P13Rik,
Bfsp1, Rrbp1, Zfp442, Slc52a3, H13, Mcts2, Mapre1, Eif2s2, Gss, Gm15557, Dlgap4, 4930405A21Rik, Snhg17, Snhg11, 0610039K10Rik, Zfp334, Gm11460, Trp53rkb, Gm23201, Gm11472, Nfatc2, Gm11011, Pmepa1os, Ctsz, Ogfr,
Abhd16b, Polr3k, Gm16685, Gm38335, Ca2, Ythdf3, Cyp7b1, Gm37979, Phc3, Mir7008, Gm37398, Fxr1, ENSMUSG00000084530, Mir1897, Exosc9, Intu, 6430590A07Rik, ENSMUSG00000105297, Gm6069, Platr4, ENSMUSG00000103713, Gm5846, Mgarp, Foxo1, Gm43803,
Gm37776, ENSMUSG00000103620, Veph1, Mlf1, Gm37558, Kpna4, ENSMUSG00000098869, Bche, ENSMUSG00000102191, Mnd1, ENSMUSG00000106508, Dclk2, Gpatch4, Slc25a44, Arhgef2, Ash1l, Scamp3, Mtx1, Dpm3, Ints3, Gm42464, Mrpl9, Oaz3, Gm4349, Vps45,
Gm42819, Wars2, Gm43134, Hipk1, Inka2, Trmt13, ENSMUSG00000093054, ENSMUSG00000084674, ENSMUSG00000106455, Cnn3, ENSMUSG00000106376, Gm42515, Gm43322, Neurog2, Sec24b, Gm43524, Lef1os1, Gm42449, Gm42872, Mir1895, ENSMUSG00000097911, Slc9b2, Cisd2, Gm43379, Gm4861,
4930579F01Rik, 0610031O16Rik, Mir1956, Pkn2, Gm43646, Gm43447, ENSMUSG00000104903, Ccn1, ENSMUSG00000097183, ENSMUSG00000106515, Ifi44l, Lhx8, Fam110b, ENSMUSG00000085027, Tmem64, Gm11874, Rmdn1, 4930480G23Rik, Nkain3, ENSMUSG00000107859, ENSMUSG00000082359, Gm11915, ENSMUSG00000081592, Rngtt, Gm11934,
Lingo2, Aptx, ENSMUSG00000065873, Trim14, ENSMUSG00000098518, ENSMUSG00000085654, Svep1, Ugcg, Prpf4, ENSMUSG00000084595, Gm12421, Dennd4c, Focad, Gm13273, Gm26490, Gm22605, ENSMUSG00000081987, Gm55858, Gm27521, Gm12705, ENSMUSG00000070891, Gm44037, Acot11, Yipf1, Zyg11a,
Ttc39a, Ttc39aos1, Lurap1, Ccdc163, Tesk2, ENSMUSG00000070834, Foxj3, Cap1, Mir6398, Snip1, 2610028E06Rik, Gm25323, AU040320, Ncdn, Sfpq, Zmym6, Gjb4, 1700086P04Rik, Snord85, Snora73b, Rpa2, Slc9a1, Mir5122, ENSMUSG00000092812, Il22ra1,
E2f2, Zfp46, Luzp1, Cplane2, Zbtb17, Plekhm2, Dnajc16, ENSMUSG00000082176, Fbxo6, Tardbp, Dffa, Gm13067, ENSMUSG00000085097, Errfi1, Gm23405, Vamp3, Cdk11b, Gm16023, Fndc10, ENSMUSG00000106658, Akap9, Gtpbp10, Elapor2, Gm15734, Gm15733,
ENSMUSG00000094310, ENSMUSG00000096936, Gm43490, 4921504A21Rik, A630072M18Rik, ENSMUSG00000086769, Cdk5, ENSMUSG00000088842, ENSMUSG00000105422, Rbm33, Lmbr1, ENSMUSG00000097561, Hadha, Hadhb, Ost4, Khk, Gm9924, Gm10463, Gm25918, 4930478P22Rik, Tada2b, Msx1, Wdr1, Gm7854, Prom1,
Med28, Ppargc1a, Sepsecs, Pi4k2b, Arap2, Gm43721, Gm42725, Uchl1, Shisa3, ENSMUSG00000106947, Gm42668, Gm42733, Usp46, Rasl11b, ENSMUSG00000103529, ENSMUSG00000084731, Mkrn1-ps1, Thap6, Ppef2, Gm43173, ENSMUSG00000045238, Prkg2, ENSMUSG00000089062, Hnrnpdl, Nkx6-1,
Klhl8, Abcg3, Tmed5, Pcgf3, Ankle2, ENSMUSG00000104970, Mir7026, Gm42778, 2900026A02Rik, Gm43336, Foxn4, 4930519G04Rik, Coq5, Rfc5, ENSMUSG00000086075, Fbxo21, Vps29, Rad9b, Atp2a2, Gm22965, P2rx4, Bri3bp, Gusb, Baz1b, Ap1s1,
Ufsp1, Mblac1, Gm24131, Zkscan5, Polr1d, Gm43461, Pds5b, Tmem168, Gm44411, Gm36669, C130093G08Rik, Mir592, Snd1, LOC118567373, Klrg2, 8030453O22Rik, Ssbp1, Tas2r137, Or2a56, Mir148a, Gm28308, Mir196b, Gm43967, Nap1l5, Fam13a,
Igkv2-137, Foxi3, Gm43906, St3gal5, Tcf7l1, ENSMUSG00000107498, Vax2, ENSMUSG00000098848, Gmcl1, Gm44036, Gfpt1, Copg1, Gm44236, ENSMUSG00000107397, Wnt7a, ENSMUSG00000108804, 4930590J08Rik, Gm43997, Gm44045, ENSMUSG00000097834, Ogg1, Gm15492, Fancd2os, ENSMUSG00000042087, Wnk1,
Bcl2l13, Gm4651, 1700063H04Rik, Foxj2, Lpcat3, Cops7a, Fgf23, Tigar, Clec2g, Magohb, Gm44958, ENSMUSG00000107728, Cdkn1b, Gm22881, Fam234b, Strap, ENSMUSG00000065882, Plekha5, Gm30524, Gm7457, Rassf8, Ints13, Ppfibp1, ENSMUSG00000085355, Mir294,
Tfpt, Prpf31, Rdh13, Ptprh, Ssc5d, Zfp784, Epn1, Gm44863, Zfp418, ENSMUSG00000109984, Slc8a2, Gm44589, ENSMUSG00000088354, Rab4b, Zfp974, ENSMUSG00000077711, ENSMUSG00000109017, Zfp84, Zfp940, Gm26554, Zfp82, Gm44662, Gpi1, Tdrd12, ENSMUSG00000097509,
Gm33989, Gm2381, Klk1, Mybpc2, Fuz, Dhdh, ENSMUSG00000110357, Cyth2, Gm45444, Gm38393, Snurf, Peg12, Gm45052, Nr2f2, Mctp2, Gm44645, ENSMUSG00000088683, ENSMUSG00000052629, Gm45059, Gm44639, Mir9-3hg, Mesp2, Zfp710, Gm45845, ENSMUSG00000109383,
ENSMUSG00000108861, Fzd4, Pak1, Serpinh1, Lipt2, Relt, Lamtor1, Tomt, Lrrc51, Stim1, Rrp8, Or5p56, ENSMUSG00000099803, Itpripl2, Umod, Gm45792, Mettl9, Gga2, Gm23614, Nsmce1, Gm30928, Tufm, Cln3, Gm44824, Aldoa,
Taok2, Prrt2, Hsd3b7, Ate1, Gm44647, Pstk, Gm44624, Oat, ENSMUSG00000109842, Zranb1, ENSMUSG00000110026, Gm45671, Ppp2r2d, Mapk1ip1, Stk32c, Gm16201, Mir202, ENSMUSG00000085354, Mir7686, Fuom, Irf7, Ap2a2, Lsp1, Elavl1, Efnb2,
ENSMUSG00000040467, Tubgcp3, 4931415C17Rik, Gm15349, BB014433, Agpat5, Gm45411, Nrg1, Snx25, Cdkn2aip, Gm31786, ENSMUSG00000110000, ENSMUSG00000109697, Gm45360, ENSMUSG00000109818, Tmem192, Gm45242, Atp6v1b2, Slc18a1, Iqcn, Ifi30, ENSMUSG00000110575, Slc5a5, Rpl18a, Babam1,
Unc13a, Tom1, Gm45822, Hmox1, Mcm5, ENSMUSG00000099012, Pou4f2, Hhip, Gm45872, Smarca5, ENSMUSG00000109587, Pkn1, Ier2, Gm50464, Gadd45gip1, ENSMUSG00000118643, Man2b1, Gm2694, 4933402J07Rik, Irx5, Gm30606, Mt2, Gm45804, Gm15890, Nlrc5,
Gins3, ENSMUSG00000078006, Tk2, Gm22148, Tmem208, Fbxl9, Pskh1, Psmb10, Zfp90, Vps4a, Gm16208, Terf2, Mir7075, Vac14, Mtss2, Adat1, Mon1b, Gcsh, Bco1, Sdr42e1, Necab2, Foxf1, Cdt1, 2810013P06Rik, Chmp1a,
Spata33, Tcf25, Def8, Afg3l1, Abcb10, Pard3, Gucy1a2, Gm45860, Gria4, Casp12, Gm7588, Bkgd, Ppan, Prkcsh, Odad3, ENSMUSG00000097701, Arhgap32, Kcnj5, Ets1, Gm47778, Ei24, Esam, ENSMUSG00000111127, Or10d4c, Gm48710,
ENSMUSG00000111726, Tbcel, Hmbs, Bcl9l, Ift46, Bace1, Plet1, 2310030G06Rik, Ddx10, Idh3a, Snx33, Sin3a, ENSMUSG00000097604, Anp32a, Igdcc4, Pclaf, C2cd4a, Fam81a, ENSMUSG00000096160, Cgnl1, Gm44503, Dnaaf4, Ccpg1, Pierce2, Gm20509,
Khdc3, Gm27210, Gclc, Gcm1, A330041J22Rik, ENSMUSG00000084703, Zfp949, Gm29562, Gm28054, Gm24178, Gm16262, 1700065D16Rik, ENSMUSG00000085541, Msl2, Ephb1, Gm36958, Ryk, Dnajc13, Acy1, Gpx1, Lamb2, Celsr3, Nme6, ENSMUSG00000070282, Ccdc12,
Gm17396, Eomes, Gm2415, Gm47043, Gm49427, Slc25a38, 4930593C16Rik, Ss18l2, Rbm3, Rbm3os, Dynlt3, Gm14493, Maoa, Uxt, A230072C01Rik, Utp14a, Bcorl1, ENSMUSG00000083399, Hprt1, Irak1, Mir718, Mir5132, Fam3a, Mtcp1, Brcc3,
Vbp1, Dxz4, Mageb7-ps, Gm14810, ENSMUSG00000083889, Gm5127, Tmem35a, Armcx4, B230119M05Rik, Mageh1, 9530051G07Rik, Klf8, Gm22522, Scml2, Piga, Fancb, Mospd2, Gm28885, ENSMUSG00000102348, Npbwr1, Sntg1, Trpa1, Gm37138, Gm37509, Gm38342,
Ube2w, Gm28785, Gm15825, Tfap2b, Mir206, Lincmd1, Gm28064, Gm28287, Spata31e2, Bag2, Smim39, Plekhb2, ENSMUSG00000102202, Fam178b, Cox5b, Gm26805, Eif5b, Txndc9, Mir6349, Rnf149, ENSMUSG00000053640, Poglut2, Dnah7b, Ormdl1, Gm28778,
Dnah7a, Maip1, Tyw5, Spats2l, ENSMUSG00000099490, Ica1l, Gm15464, Abi2, Raph1, Gm20342, Adam23, Acadl, Xrcc5, Marchf4, Ankar, Arpc2, Gm37503, Gm28294, Dnpep, Gm28385, ENSMUSG00000100744, Gm28626, Inpp5d, Atg16l1, Dnajb3,
Erfe, Gm29101, Rnpepl1, 5033417F24Rik, Farp2, Slco4c1, Panct2, Relch, Gm37779, ENSMUSG00000103348, Tmem185b, Gm38301, Gm37407, Gm28857, Slc45a3, Gm29103, F730311O21Rik, Cntn2, ENSMUSG00000096676, Mgat4e, Lmod1, Tnni1, Ptprc, Gm5833, ENSMUSG00000088096,
ENSMUSG00000096851, Smg7, Gm46246, ENSMUSG00000101523, ENSMUSG00000089536, Mir1843b, 4930523C07Rik, Gm50452, Klhl20, Ankrd45, Tnfsf4, 2810442N19Rik, Mettl13, Slc19a2, Mpc2, Gm17976, Uhmk1, 4930500M09Rik, B4galt3, Ppox, Dcaf8, Igsf9, Gm24817, Or10aa1, Spmip3,
Gm16585, Gm38293, H3f3aos, Gm36961, Gm37018, Capn2, Gm37542, C130074G19Rik, Gm37691, Mir29b-2, Mir29c, Gm25515, Ccdc170, Ipcef1, Katna1, B430219N15Rik, ENSMUSG00000112146, Gm25682, 4930567K20Rik, ENSMUSG00000097007, Adat2, Pex3, Ifngr1, Il22ra2, Il20ra,
Gm17230, Gm48189, Gm26577, Gm48385, Vnn1, Ccn2, Themis, ENSMUSG00000111646, Rspo3, Gm48215, Hddc2, Gm48094, Nkain2, Tube1, Fam229b, ENSMUSG00000111358, Slc60a2b, ENSMUSG00000097890, ENSMUSG00000111665, Mical1, Cd164, ENSMUSG00000090708, Gm29245, Gm48125, Gopc,
Gm47737, Gm47917, Serinc1, Duxf3, P4ha1, ENSMUSG00000112592, Sgpl1, Macroh2a2, Srgn, ENSMUSG00000112333, Rhobtb1, Bicc1, Ube2d1, Cisd1, Rab36, ENSMUSG00000084622, Zfp280b, Slc5a4a, Prmt2, Pfkl, ENSMUSG00000112224, Or7a41, Madcam1, Gzmm, Cnn2,
Abca7, Izumo4, Dot1l, Sf3a2, Plekhj1, Tektip1, Polr3b, ENSMUSG00000097309, ENSMUSG00000112326, ENSMUSG00000056366, Dram1, Slc17a8, Scyl2, 1500026H17Rik, Bltp3b, Mir7688, ENSMUSG00000088608, Gm29684, Mrpl42, Gm47671, Gm47725, Gm48521, Gm17028, Gm48207, Nav3,
E2f7, Tph2, ENSMUSG00000112627, Best3, Nup107, Gm37852, Gm35696, Gm47862, Gm9111, Gm47972, Arhgap9, Gli1, Nab2, Gm23996, Hsd17b6, Ptges3, Atp5f1b, ENSMUSG00000111947, Spryd4, Rnf41, Suox, Or9k2b, Gm11976, Gm11981, Hus1,
Sec61g, Plek, Wdpcp, Gm12052, Ahsa2, 1700030C12Rik, Gm47279, Gm12065, ENSMUSG00000065889, ENSMUSG00000032889, Gm12087, ENSMUSG00000085772, Rhbdf1, Hbq1b, Gabra1, C1qtnf2, ENSMUSG00000045877, Il12b, ENSMUSG00000081251, Fndc9, Or2y13, Mrnip, Mgat4b, ENSMUSG00000085564, Gm12212,
Il5, Fnip1, Cdc42se2, Lyrm7, Fam114a2, Mfap3, Gm12247, Cnot8, 2810021J22Rik, Mrpl55, 2610507I01Rik, Mprip, Pemt, Aldh3a1, Akap10, Pigl, ENSMUSG00000077457, Pmp22, Myh2, Arhgef15, Senp3, Tnfsf13os, Tnfsf13, Acap1, Cldn7,
Ctdnep1, Elp5, Slc13a5, ENSMUSG00000086951, Zzef1, Cyb5d2, Srr, Smg6, ENSMUSG00000106179, Nek8, Mir7653, Rab34, Ift20, Tnfaip1, Lgals9, Gm11417, Tmem132e, Gm11426, Cct6b, Zfp830, AA465934, Ddx52, Synrg, Aatf, ENSMUSG00000092644,
Gm26439, Dgke, Tob1, Hoxb4, Nfe2l1, Arhgap23, ENSMUSG00000085586, ENSMUSG00000093004, Cisd3, Ppp1r1b, Krtap4-16, Gm52966, Eif1, Ghdc, Atp6v0a1, Meox1, Mpp2, Atxn7l3, Eftud2, Marchf10, Smarcd2, Ddx5, Gm11716, Cacng4, ENSMUSG00000082544,
Gna13, Gm11696, Wipi1, Kcnj2, Rab37, Trim65, Ubald2, Gm11733, Gm34418, ENSMUSG00000077065, A930037H05Rik, Nploc4, Mrpl12, P4hb, Pcyt2, Gm9077, Gm48678, Osr1, Vsnl1, Gm35298, Nbas, Zfp996, Asap2, Gm20535, Kidins220,
ENSMUSG00000113774, Rps7, Rnaseh1, 2310016D03Rik, Dld, Gm18726, Gm46317, Gm48616, ENSMUSG00000113092, Gm47096, Gm43517, ENSMUSG00000112746, Dtd2, 1700031P21Rik, Nfkbia, ENSMUSG00000112348, Brms1l, Nkx2-1, C87198, Mipol1, Prps1l3, Ttc6, Gm29809, Gm7753, Fkbp3,
Mis18bp1, Gm25599, Rpl17-ps3, Klhdc2, Gm3086, Arid4a, Daam1, Gm26709, Six1, Esr2, Ppp1r36, Galnt16, ENSMUSG00000097801, Smoc1, Acot2, Rnf113a2, Npc2, Zc2hc1c, ENSMUSG00000113940, Irf2bpl, Gm48487, Gtf2a1, Gm47984, Gm35274, Gm47346,
3300002A11Rik, Nrde2, Calm1, Trip11, ENSMUSG00000093579, Itpk1, Gm24334, Gsc, ENSMUSG00000114826, Gm49732, Papola, Ccnk, Setd3, Wdr25, ENSMUSG00000093218, Mir300, Mir376a, Mir376b, Gm47187, Dio3, 5033406O09Rik, Pitrm1, Idi1, Gm48574, Gng4,
Ggps1, Arid4b, Amph, ENSMUSG00000082396, H4c12, H1f5, Mir1983, Gm11290, Btn2a2, Dcdc2a, Prl3a1, Agtr1a, Gm11376, Foxc1, D930007J09Rik, 4930447K03Rik, Gm6129, Gm47150, Nrn1, Tmem14c, Elovl2, Gm34276, ENSMUSG00000062282, A330033J07Rik, Gm32834,
Auh, Gm48623, Txndc15, Catsper3, 4930451E10Rik, Klhl3, Spata31d1b, Gm46419, ENSMUSG00000089875, Gm48500, Dapk1, ENSMUSG00000102282, 1700024I08Rik, Slc35d2, Gm4935, Zfp874a, Gm38307, Fastkd3, Mtrr, Gm47656, Tert, Tppp, Gm15912, Ahrr, Zfp72,
3110006O06Rik, Gm38349, Gm48155, Gm27025, Aggf1, Ankrd31, Ankra2, Utp15, ENSMUSG00000062461, Marveld2, Gm19108, ENSMUSG00000114717, Srek1, Erbin, Gm47851, Kif2a, Gm15322, Ddx4, Gm47850, Arl15, Fgf10, Gm48265, Hmgcs1, Gm8416, Cfap20dc,
4930455B14Rik, ENSMUSG00000114586, Nkiras1, Kcnk5, Anxa7, Synpo2l, Gm2178, ENSMUSG00000114815, Selenok, Tkt, Mustn1, Capn7, Gm23946, Gm49129, Glud1, Shld2, Fam25a, Gm47114, Txndc16, Gpr137c, Gm15221, Gmfb, Fbxo34, Gm48986, ENSMUSG00000021846,
Naa30, Rnase10, Supt16, ENSMUSG00000097533, ENSMUSG00000040840, Slc7a8, Gm20521, Myh7, Ap1g2, Jph4, Cpne6, Rec8, Cryl1, Fam167a, Fzd3, Nuggc, Trim35, 1700001G11Rik, Gm6878, Mir6539, Egr3, Gm49417, Gm4240, Polr3d, Gfra2,
Enox1, Akap11, Gm4632, Gm49049, Pcdh9, ENSMUSG00000096444, Slain1, ENSMUSG00000093192, 4930432J09Rik, Gm48970, Gm31072, 1700100I10Rik, Dct, Cldn10, Stk24, Tm9sf2, ENSMUSG00000085615, AA536875, ENSMUSG00000094402, Fyb1, Gdnf, Rai14, C1qtnf3, Tars1, Gm49116,
Gm49138, ENSMUSG00000091194, Gm48956, ENSMUSG00000094704, ENSMUSG00000107924, Vps13b, Ankrd46, Pabpc1, ENSMUSG00000115834, Gm26766, Baalc, Cthrc1, Gm49253, 4930555K19Rik, Rspo2, Mir28c, ENSMUSG00000115477, ENSMUSG00000115062, Zfp572, Trib1, Gm2682, Pvt1, ENSMUSG00000098998, ENSMUSG00000115164, ENSMUSG00000115752,
Phf20l1, Gm28020, Mroh5, Them6, Gm28114, Top1mt, ENSMUSG00000115332, Cyc1, Zfp7, Gm49527, 1110038F14Rik, Txn2, Npcd, Tnrc6b, Smim45, Ttll12, Ttc38, Pim3, Ppp6r2, ENSMUSG00000116428, Vdr, Adcy6, Drc2, Gm49478, Smarcd1,
Tmprss12, Acvr1b, ENSMUSG00000105581, Slc61a1, Myg1, Sp1, Mir615, D930007P13Rik, Nmral1, Atf7ip2, Rmi2, Snn, Cpped1, ENSMUSG00000089861, Sdf2l1, Snap29, Pi4ka, Ccdc74a, ENSMUSG00000116936, Txnrd2, Camk2n2, 1300002E11Rik, Tra2b, 9230117E06Rik, Gm24440,
Gmnc, Gm49636, ENSMUSG00000116946, Ppp1r2, Dlg1, Gm24879, Gm15729, Bex6, Osbpl11, Heg1, Iqcb1, Lrrc58, Arhgap31, ENSMUSG00000092636, ENSMUSG00000104844, Usf3, Atg3, Slc35a5, BC016579, Gm15640, Gm27001, Gm23083, Mir155hg, Gm49570, Rwdd2b,
Cct8, Krtap19-9b, Urb1, Olig2, Kcne2, Cbr1, Gm31641, 1600002D24Rik, ENSMUSG00000117324, ENSMUSG00000101133, Synj2, Gm49808, ENSMUSG00000117227, Fam120b, Gm5232, Vmn1r230, Ppp2r1a, Gm49761, Zfp946, Cldn6, Kremen2, Ndufb10, Meiob, Ccdc78, Ilrun,
Tead3, Pxt1, Kctd20, ENSMUSG00000117080, ENSMUSG00000117050, Mdga1, ENSMUSG00000117818, Gm30571, Gm17572, Ephx3, Zfp871, ENSMUSG00000091968, Tapbp, Gm50336, Tap1, Psmb9, Rnf5, Hspa1l, Hspa1a, Abhd16a, H2-Q10, Vars2, ENSMUSG00000093921, Atat1, Trim39,
Trim26, H2-M6-ps, Gabbr1, Gm49834, ENSMUSG00000088473, Ptchd4, Cd2ap, Enpp4, Clic5, Mrps18a, Tbcc, Mrps10, Mydgf, Ticam1, Rfx2, Dreh, Ankrd12, Ddx11, ENSMUSG00000117069, Gm49909, Gm33055, ENSMUSG00000117518, Gemin6, ENSMUSG00000117375, Mta3,
ENSMUSG00000117431, ENSMUSG00000117393, Thada, Lrpprc, Kcnk12, Msh6, Fbxo11, Map3k8, 4833419F23Rik, Gm50096, Gm50023, Mkx, ENSMUSG00000117356, Ccny, Cables1, ENSMUSG00000097440, Mir1901, Gm49970, ENSMUSG00000086287, Zfp24, Mir187, Celf4, Myo7b, Bin1, Cdc25c,
ENSMUSG00000097755, Ctnna1, ENSMUSG00000118358, Pcdhb1, Pcdhb8, Taf7, Pcdhga1, Gm37118, ENSMUSG00000103081, Pcdhgc3, Rell2, Gm23205, Gm19100, ENSMUSG00000083766, Arhgap26, ENSMUSG00000118117, Gm41708, Plac8l1, Pou4f3, Jakmip2, ENSMUSG00000117902, Tmed7, Eif1a, Sema6a, ENSMUSG00000096863,
Prdm6, Synpo, ENSMUSG00000080779, Arhgef37, Bvht, Gm9949, Adrb2, Napg, St8sia3os, Gm50118, Seh1l, Gm26910, Cep192, 4930549G23Rik, Ccdc68, Dcc, Mbd1, Ctif, Pias2, Pard6g, ENSMUSG00000117888, Gm5691, Kmt5b, Ndufv1, Rad9a,
Gm30082, Rce1, Rin1, Eif1ad, Drap1, AI837181, Fosl1, ENSMUSG00000117966, Cfl1, Slc22a20, ENSMUSG00000094281, Rasgrp2, Catsperz, Nudt22, Trpt1, Gm24452, Gm24453, Gm23246, Lrrc10b, Patl1, Gm44858, Mpeg1, Carnmt1, ENSMUSG00000117979, Pum3,
Slc1a1, Gm50425, Ankrd1, Myof, Rbp4, Gm50141, Plce1, Cc2d2b, Mir8091, Cutc, Cox15, Cwf19l1, Scd3, Tlx1, Gm50281, Gm50329, AA387883, Mir3086, Eno4, ENSMUSG00000110210, Csf2ra, Gm23118, Mir467c, Mir466o, ENSMUSG00000094165,
ENSMUSG00000106608, Mir467e, Mir466p, ENSMUSG00000080624, ENSMUSG00000094330, ENSMUSG00000102196, Gm13270, Cubn, Gm38273, Gm38257, Mir7655, 4930447M23Rik, Ptf1a, Tprn, Lrrc26, Uap1l1, Gpsm1, Med22, Rpl7a, Gm23969, Rxra, ENSMUSG00000078061, Ddx31, Gtf3c4, Gpr107,
D330023K18Rik, Exosc2, St6galnac4, Garnl3, ENSMUSG00000052951, Pdcl, Rabgap1, Zbtb26, ENSMUSG00000105046, Gm13556, Gm27197, Wdr38, ENSMUSG00000085755, Ppp6c, ENSMUSG00000085429, Rnd3, Ermn, Wdsub1, Pla2r1, ENSMUSG00000087043, Tlk1, Dlx2, Itga6, ENSMUSG00000086231, Rpl36a-ps4,
Fkbp7, Zfp385b, Cwc22, Ube2e3, ENSMUSG00000083284, Tfpi, Prg2, Ssrp1, Or5m3b, Or8u8, Or8h10, Or5w22, Or4c102, Madd, Pacsin3, Ckap5, Pex16, Elf5, Cat, Nat10, ENSMUSG00000076234, Gm13875, ENSMUSG00000082379, Pax6os1, ENSMUSG00000077480,
Or4k36, Olfr1319-ps1, 3110099E03Rik, Gm13985, Pak6, Rad51, Vps39, Snap23, Tmem62, Snord3b-ps2, Hypk, Serinc4, Gatm, Sema6d, Myef2, Galk2, Blvra, Bub1, Tmem87b, Ttl, ENSMUSG00000087151, Sirpa, Mrps26, 4930473A02Rik, Rnf24,
Gm14282, 4930545L23Rik, 9630028H03Rik, Ism1, Cfap61, ENSMUSG00000086509, Gzf1, Gm38221, Nanp, Tcf15, Gm27343, Ttll9, Commd7, Ncoa6, Eif6, Gm16098, Cep250, Cpne1, Rbm12, Gm28036, Cnbd2, Epb41l1, Ralgapb, Zhx3, Ywhab,
Eya2, Prex1, Arfgef2, ENSMUSG00000077698, Gm11476, Gm14237, Gm25214, Tshz2, Zfp217, ENSMUSG00000085158, Phactr3, Sycp2, Gm23592, Zfp704, Fabp12, Nlgn1, Tnfsf10, Gm43077, Anxa5, 1810062G17Rik, Mir7009, Pabpc4l, Gm23891, ENSMUSG00000105444, Trpc4,
Exosc8, Alg5, ENSMUSG00000077190, 1700007F19Rik, ENSMUSG00000104586, Siah2, 4930593A02Rik, Kcnab1, Gm5847, ENSMUSG00000090941, B3galnt1, Sptssb, Gm37897, Gm10291, 6430573P05Rik, Glt28d2, Gm37240, Lrba, Etv3, Glmp, Smg5, Fdps, ENSMUSG00000086389, Efna3, ENSMUSG00000097004,
Tpm3, Gm16048, S100a3, S100a9, Gm43735, Lce6a, S100a10, Psmd4, Ctss, Mcl1, Tars2, Ciart, ENSMUSG00000097041, ENSMUSG00000098392, 4930573H18Rik, Gm42941, Gm42679, Bcas2, Gm43061, St7l, Capza1, Gm43071, Gstm6, Gstm4, Gm43438,
Sass6, Gm43191, Mir137, Gm43410, Gclm, ENSMUSG00000087743, ENSMUSG00000077726, Gm18916, Gm43006, Tifa, Gm43652, Rpl34, Gm42997, ENSMUSG00000105331, Gm22322, Cenpe, Nfkb1, Dnajb14, Dapp1, 1110002E22Rik, Mir7j, ENSMUSG00000105619, 2410004B18Rik, Lpar3, Gm10636,
Miga1, Plag1, Uba52rt, Asph, ENSMUSG00000080663, ENSMUSG00000082676, ENSMUSG00000088809, ENSMUSG00000099150, Cnr1, ENSMUSG00000088338, Mob3b, Smu1, Nfx1, Rpp25l, Vcp, Reck, ENSMUSG00000102880, 1700055D18Rik, ENSMUSG00000087383, Rnf20, Fktn, n-R5s185, ENSMUSG00000084404, Gm26144, Actl7a,
Zkscan16, ENSMUSG00000046145, Kdm4c, ENSMUSG00000085482, Gm11244, Zdhhc21, Frem1, Klhl9, Plaa, Gm12708, Leprot, BB031773, ENSMUSG00000086249, Lrp8, Lrp8os3, Podn, Coa7, Gm12737, Eps15, Rnf11, Mob3c, Prdx1, ENSMUSG00000086417, ENSMUSG00000088902, Ptch2,
Hyi, Svbp, Ppih, Rlf, ENSMUSG00000086087, Gm12915, Epha10, Dnali1, Mnmip1, Trappc3, Zmym4, Gm12939, Kpna6, Tinagl1, Gm17300, ENSMUSG00000096350, Sesn2, Dnajc8, Sytl1, Crybg2, Fam110d, Srsf10, Hnrnpr, Pla2g2e, Mrto4,
ENSMUSG00000087646, ENSMUSG00000085395, Prdm2, ENSMUSG00000088395, Vps13d, Tnfrsf8, Gm13226, Plod1, Agtrap, Mtor, Pex14, Gm13071, Gm37141, Dnajc11, Phf13, Gpr153, Dffb, Cep104, Wrap73, Prkcz, Mxra8os, Gm43219, Gm15611, Dmtf1, Grm3,
Sema3e, Pclo, Speer4cos, ENSMUSG00000096882, Gm29254, Gm22490, 5031425E22Rik, ENSMUSG00000088359, ENSMUSG00000105987, Gm18343, Rnf32, 3110082J24Rik, Drc1, Preb, Slc30a3, Prr14l, Slbp, ENSMUSG00000106834, Nicol1, Grpel1, 2210406O10Rik, Cfap184, Mir6414, Gm42555, ENSMUSG00000105136,
D5Ertd615e, Dhx15, 9230114K14Rik, Wdr19, ENSMUSG00000084544, Guf1, ENSMUSG00000107291, Lnx1, ENSMUSG00000085657, Gm43100, ENSMUSG00000106756, Hopx, ENSMUSG00000106783, Spink2, Igfbp7, Mthfd2l, Ereg, Gm19610, Nup54, Fras1, Gm33370, ENSMUSG00000087791, Abraxas1, Gm43514, Lrrc8b,
Zfp326, Gm43422, Ephx4, Gm42902, Mtf2, Ccdc18, ENSMUSG00000072769, Tmed11, Gm15446, Zfp932, ENSMUSG00000097863, Gm42596, Gm43677, ENSMUSG00000104538, Kctd10, Ube3b, Gltp, Oasl2, Cabp1, Cit, Gm14507, Hspb8, Fbxw8, Tbx3, Ddx54,
Rita1, Oas1a, Rph3a, Ppp1cc, Gm15747, Gm42907, Gm15751, Hcar1, Tmed2, Vkorc1l1, Crcp, Gm42992, Abhd11os, Por, Ssc4d, Rasa4, Gm36266, Pilrb2, Gm43495, Foxl3, Chlsn, Psmg3, Gm26938, Snx8, Gna12,
Fbxl18, Rbakdn, Daglb, Pdap1, Bud31, Gm8494, Rpl21, Mtif3, Gm43156, Slc7a1, Gm24105, ENSMUSG00000105790, ENSMUSG00000106674, Fry, N4bp2l1, Stard13, Gm42642, Gm37883, Sgce, Pon2, Glcci1, A430035B10Rik, Gm36503, Cav1, ENSMUSG00000098988,
Ndufa5, Gpr37, Rbm28, Prrt4, Gm43029, Gm13833, Gm43164, Chrm2, 9330158H04Rik, Ptn, Ift56, Luc7l2, Agk, Zfp777, ENSMUSG00000092928, ENSMUSG00000107758, Tra2a, Ccdc126, Hoxa1, Hotairm1, ENSMUSG00000098537, Hoxa6, Hoxa3, ENSMUSG00000102373, ENSMUSG00000099173,
Jazf1, ENSMUSG00000087670, 9130019P16Rik, Znrf2, Lsm5, Avl9, Ppm1k, Gm44072, ENSMUSG00000088832, Gm44289, Igkv14-126-1, Igkv8-30, Tmem150a, Vamp8, Sh2d6, Tmsb10, Gm44202, Pole4, Gm32591, Dqx1, 1700003E16Rik, Wdr54, Mthfd2, Gm43890, Stambp,
ENSMUSG00000098591, Gm7498, Cyp26b1, Spr-ps1, Smyd5, Gm44369, Hdac11, ENSMUSG00000108574, Rbsn, Trh, Gm44024, Gm44065, Eogt, Frmd4b, Gm44442, Gm44044, Pdzrn3, Itpr1, Gm44336, Creld1, Prrt3, Vhl, Marchf8, Gm44957, Gm43929,
Csgalnact2, Gm44124, Phb2, Emg1, Lrrc23, Spsb2, Tapbpl, 9330179D12Rik, Ccnd2, ENSMUSG00000106843, Fkbp4, Gm10069, ENSMUSG00000107896, Gm44000, Klre1, Tas2r104, Gm17089, Gm44238, Apold1, Hebp1, Gm19434, Gm30332, Kcnj8, ENSMUSG00000087204, Gm15499,
ENSMUSG00000085658, 1700034J05Rik, Gm44085, Pthlh, Gm44022, Tmtc1, Gm21814, Mir293, Cacng6, Gm44921, Tnnt1, Gm24537, Zfp579, Zik1, Zfp446, Obox6, Ceacam-ps1, Pnma8b, Apoe, Zfp235, Zfp93, Cadm4, Irgq, Gm53033, Rabac1,
ENSMUSG00000108523, Lipe, Cyp2t4, Itpkc, Shkbp1, ENSMUSG00000108592, Zfp59, Acp7, Gm44702, Zfp383, ENSMUSG00000063623, E130208F15Rik, Nfkbid, Haus5, Gm21982, Gm10640, Gm12760, Lsm14a, ENSMUSG00000108732, Pepd, Gm28807, Vmn2r-ps58, Zfp975, LOC115486519, Gm44779,
Nr1h2, Zfp473, Atf5, ENSMUSG00000074141, Nup62, Scaf1, Rpl13a, Pth2, Rpl14-ps1, Lin7b, Lmtk3, Kcnj14, ENSMUSG00000094229, LOC102637012, Prmt3, Gm44898, Atp10a, Gm27252, Gm44627, Nsmce3, Selenos, Adamts17, Synm, Gm39027, 4930429H19Rik,
ENSMUSG00000059146, Man2a2, Furin, Sec11a, Whamm, Gm18806, Gm20744, Gm44919, Gm44916, Gm7957, Gm44704, ENSMUSG00000092071, Sytl2, Gm45159, Gm45161, Gm15413, Gm44633, Usp35, Kctd21, ENSMUSG00000109149, Dgat2, ENSMUSG00000065311, Neu3, Pold3, ENSMUSG00000073985,
Trim68, Gm5901, Apbb1, Ilk, Tmem9b, 4930431P19Rik, Gm45819, Parva, Gm45017, ENSMUSG00000091900, Snord14a, Knop1, Iqck, Uqcrc2, Gm45112, Igsf6, ENSMUSG00000053081, Usp31, Nfatc2ip, Tbx6, Sez6l2, Asphd1, Zfp747l1, Zfp696, Inpp5f,
Gm43580, Gm23847, Hmx3, ENSMUSG00000110282, Mki67, Gm18258, Lrrc27, Gm45328, Msx3, Paox, Mtg1, Ptdss2, Snora52, Dusp8, ENSMUSG00000109958, Gm44999, Snapc2, ENSMUSG00000108860, Gm44626, Slc9d1, Dcun1d2, ENSMUSG00000107742, ENSMUSG00000098322, Gm45271, Nek3,
Thsd1, Polb, Ap3m2, ENSMUSG00000054822, Kat6a, Ank1, Gm15816, Gins4, Gm24335, Nsd3, Thap1, Plpbp, ENSMUSG00000091154, ENSMUSG00000109953, Gm45252, Pofut3, Gm45303, Purg, Leprotl1, Gm7082, B430010I23Rik, Cyp4v3, ENSMUSG00000084954, Acsl1, Casp3,
Primpol, Gm45481, Ing2, Dctd, Hdnr, Galnt7, Mfap3l, ENSMUSG00000109797, Nek1, Cbr4, Spock3, Mir710, Gm45911, ENSMUSG00000110514, Cilp2, Tmem161a, Slc25a42, Klhl26, Use1, Smad1, Gm45602, Gm39288, ENSMUSG00000082136, Dnajb1, Mir1199,
Rfx1, C330011M18Rik, ENSMUSG00000003812, Gm35963, Mmp2, Mt3, Herpud1, Psme3ip1, Rspry1, Polr2c, Cfap263, Ciao2b, ENSMUSG00000099465, E2f4, Dpep3, Wwp2, Phlpp2, ENSMUSG00000076382, Tmem231, Gm25200, Osgin1, Meak7, Gm18709, Zc3h18, Mvd,
Trappc2l, Galns, Spg7, Tubb3, Mir1967, Cog2, Gm9172, Fsaf1, Slc35f3, Gm26397, Cep126, ENSMUSG00000110734, Gm47089, 1700019J19Rik, Taf1d, Slc36a4, Zfp558, Zfp426, Gm50491, Mir7081, S1pr2, Gm26592, Rab3d, Pigyl, 1810064F22Rik,
Acad8, Thyn1, Igsf9b, Gm8162, Tmem45b, Gm27240, Dcps, Stt3a, Gm26787, Gm48717, Gm6796, ENSMUSG00000110513, ENSMUSG00000087047, Hspa8, Gm48565, 1700063D05Rik, ENSMUSG00000110937, Grik4, Nectin1, Mcam, ENSMUSG00000097617, Gm47231, Mpzl3, Gm48840, Cep164,
Sidt2, Bud13, Gm47197, Ankk1, Ncam1, Pts, Gm47077, Fdxacb1, Cfap68, 2010007H06Rik, Pou2af3, ENSMUSG00000032048, Mir130c, Rab39a, Hykk, Chrna3, Prmt2ip, Gm18996, Scamp5, Loxl1, Neo1, Bbs4, Arih1, Gramd2a, Myo9a,
Senp8, Gm17853, Dpp8, Pdcd7, Spg21, Pif1, Ppib, Sltm, Zfp280d, Gm27253, Gm7265, Rab27a, Hmgcll1, Gm26903, ENSMUSG00000084502, LOC118567730, Gm26377, Gm47499, Senp6, Gm20648, Me1, Gm47409, Gm29608, Morf4l1, Gm5620,
Chst2, Gm37805, ENSMUSG00000084701, Gm5372, Nphp3, Gm33054, Gm46999, Gm17117, Cish, Gm17040, Hyal3, Usp4, Wdr6, Ccdc51, Tma7, Pth1r, Gm39436, Dync1li1, Gm33460, Golga4, Dlec1, Exog, 4930516B21Rik, Gm38642, Nktr,
Higd1a, ENSMUSG00000111079, Gm47122, ENSMUSG00000065813, Gm14636, ENSMUSG00000082855, Upf3b, Btg1c, Rhox13, Smarca1, Rap2c, Mir503hg, Zfp275, Arhgap4, Gm14717, ENSMUSG00000088097, Dmd, Gm24123, Pdzd11, Kif4, Tex11, LOC118568451, Foxo4, Med12, Gm50476,
Zcchc13, Zdhhc15, Cenpi, Gprasp2, ENSMUSG00000081869, Pak3, Il13ra2, Apex2, Gnl3l, Mir3113, Gpr143, Spin2c, ENSMUSG00000084598, Ctps2, ENSMUSG00000086008, ENSMUSG00000088000, Tcea1, Gm15818, Gdap1, Col19a1, Gm37077, Rab23, Ptpn18, Rfx8, Map4k4,
Gm37347, Il1rl2, Pou3f3, ENSMUSG00000060424, Gm20646, Gm19480, Gm5268, Gm38211, Gm28151, Gm8357, Cavin2, Gm18800, Sf3b1, ENSMUSG00000087022, Gm973, ENSMUSG00000089546, ENSMUSG00000100811, ENSMUSG00000102140, Tmem169, Pecr, Dnajb2, Gm37264, Sgpp2, Serpine2, ENSMUSG00000113925,
Gm47955, Mir6353, Nucleolin, ENSMUSG00000073627, Pde6d, Cops7b, ENSMUSG00000095942, ENSMUSG00000100908, Ift54, ENSMUSG00000101705, Ndufa10, Gm26078, ENSMUSG00000101220, Cntnap5a, Gm17916, Gm28867, Ralb, ENSMUSG00000099760, ENSMUSG00000100257, Nfasc, Gm22609, ENSMUSG00000106377, Etnk2, Gm28441, Gm8618,
ENSMUSG00000054412, Gpr25, ENSMUSG00000104366, Gm28556, ENSMUSG00000085867, Gm37599, Gm23535, Ptgs2os2, Rbm3-ps, Gm47995, ENSMUSG00000103238, ENSMUSG00000079138, Stx6, ENSMUSG00000102964, Tor1aip1, Fam163a, Tdrd5, ENSMUSG00000103705, ENSMUSG00000046057, ENSMUSG00000049881, ENSMUSG00000104111, Snord47, Gm25789, Snord80, ENSMUSG00000105780,
Fmo1, Dcaf6, ENSMUSG00000102363, Gm37856, Gpa33, ENSMUSG00000095752, ENSMUSG00000098356, ENSMUSG00000098965, Gm37787, Apcs, Ifi204, Ifi202b, Gm37706, ENSMUSG00000102432, ENSMUSG00000095731, Gm36933, Stum, ENSMUSG00000081214, Gm37223, ENSMUSG00000103478, ENSMUSG00000103942, Bpnt1, Gm37491, Gm37896, Kcnk2,
ENSMUSG00000104507, Nenf, Lpgat1, Slc30a1, Hhat, 4930503O07Rik, ENSMUSG00000103597, Cd46, Zbtb2, Cnksr3, Ust, Samd5, ENSMUSG00000080519, ENSMUSG00000098635, Gm28289, ENSMUSG00000019865, Gm23892, 4930405J17Rik, LOC139637970, Eya4, ENSMUSG00000112868, Taar7d, ENSMUSG00000089048, Gm47830, Gm54624,
ENSMUSG00000110986, Hint3, Gm15939, Sult3a2, Trappc3l, Calhm6, Nt5dc1, Gm47867, Ddo, Smpd2, Ppil6, Snx3, Mtres1, ENSMUSG00000110898, Ascc3, Slc35f1, Gm48053, Ccdc138, Edar, ENSMUSG00000077090, Gm48074, Ddx50, ENSMUSG00000062561, Gm47897, 4930521O17Rik,
4930545H06Rik, C730027H18Rik, Tfam, ENSMUSG00000112427, Susd2, Dip2a, Lss, Gm35721, Syde1, ENSMUSG00000112021, Ptbp1, Cirbp, Ndufs7, ENSMUSG00000089228, Slc39a3, Dohh, Gm16104, Gm47697, Gna11, ENSMUSG00000111985, BC024063, Gm4924, 1500009L16Rik, 1810014B01Rik, Gas2l3,
ENSMUSG00000098664, Gm17745, Amdhd1, Ccdc38, Gm47719, Gm47718, Lum, Gm34983, Mir6411, ENSMUSG00000084545, Rps15a-ps1, Otogl, Osbpl8, Kcnmb4os1, Cnot2, Gm10271, Gm5781, Rap1b, ENSMUSG00000104443, Llph, 4921513I03Rik, Gm48202, Wif1, Gm47582, Gm36208
